17699775-SuppTable1
Homo sapiens, Harmonizome dataset GeneSigDB Published Gene Signatures

Study: PMID:17699775
Link: http://genesigdb.org/genesigdb/signaturedetail.jsp?signatureId=17699775-SuppTable1
Set type: PubMedID
Association: gene-PubMedID associations by PubMedID of publication reporting gene signature
Measurement: association by data aggregation

Genes (928):
LAMB2, GINS1, NUP35, C19orf48P, ANO10, FAM241A, SMARCA2, KRT15, SH3BGRL3, TMEM144, POPDC3, AGPS, SUSD2, CCNE2, SMIM14, NR1D2, PTPRM, POLR1B, LEPROTL1, MT1E, MLLT11, DKK3, GNG5, GK, CEMIP,
FIBCD1, RRM2B, MYO6, MYO15B, IGFBP7, CAPN2, CCNA2, MOAP1, LSM14A, SDE2, KNSTRN, ATP5MJ, EIF1AD, IGF2BP2, AASDHPPT, CD9, CEBPD, NAP1L1, CCNB1, MNS1, PA2G4, C5, ZCCHC9, MSRB3, CAPN15,
C2, DOT1L, TP53I3, IGDCC3, MIX23, QKI, E2F5, MBTPS1, CHST9, OAS1, NCF2, CLTB, NCEH1, RRM1, AQP3, NCAPH, SAT1, GINS2, NOL4L, PRKCA, CTPS1, SLC16A10, ABCC3, MT1H, MTCL1,
KRTAP3-1, SLC23A2, IMP4, CDCA5, INTS2, PLXNB2, RPUSD3, PIP4P2, DLGAP5, GPR157, SYTL2, CHAC2, MCM4, TGFBR3, TTC3, TTK, PURB, FBLIM1, MET, FABP5, LRIG3, BUB1B, SLC40A1, NMI, E2F6,
KLHL24, GNAI1, NUPR1, BRIP1, SAMD5, RASSF2, ERO1A, EIF4E, ABT1, C4orf46, TMEM243, FIGN, MMP3, H2AC18, RUMY4, PDE12, SLC7A2, ATPAF1, SULT1C2, CDC23, TUBE1, TACC2, GPC1, TMEM87B, MXRA7,
FSAF1, DUSP7, CYP4F11, RRP1B, YOD1, CPED1, SLC26A11, IGF2BP3, RFFL, DDIAS, FAM222B, LMBR1, NOP56, FIP1L1, ZIM2, AXL, SPCS3, ACYP2, TDP1, UNC93A, CD58, SGO2, NBEA, CCNY, TUBA1A,
C12orf57, TFAM, SGCB, TECPR1, SMIM3, RTCA, TCOF1, SERPINA3, TMEM139, KIF18A, TOP2A, DGAT1, TMEM167A, RRAGD, FAM3B, RFC2, TMEM140, DNAJC12, IRAK2, NEK2, RAB31, CDA, PANX1, ST6GALNAC2, MARCHF2,
NUFIP1, ZWINT, CPOX, HSPA14, TEP1, MTMR11, RAP2B, DLC1, PYCARD, SMURF2, S100A2, EGR1, NTN4, MTFR2, FBL, CCDC138, NDRG1, CCNF, CTTN, ZNF680, MAL2, ZBTB20, TET1, TMEFF1, LY96,
LRP10, SERINC2, DISC1, SLC4A5, CEP55, UHRF1, CHD7, DICER1, PPAT, MCM6, SPON2, TPBG, S100A6, IDS, SLC22A7, F2R, RAD51, ARL5B, MXRA8, FIGNL1, OPTN, FOXK2, MARF1, NR1H4, TK1,
TSR1, FANCI, AURKB, CLVS1, FABP1, ABCB10, ASH1L, POLR2D, RABEP2, ITGA3, PCLAF, PABPC4, TSPO, RNF213, GYG2, ANKRD50, SH3GLB1, CHEK1, SEPTIN6, CENPQ, CTSB, MT1X, PARD6B, ARRDC3, ACSM2A,
PAPSS2, SACS, RPS6KA3, CDHR2, GBP3, SLC44A5, VSIG10, SPDL1, RAD18, HERC4, LGALS1, MYO1D, KLF11, WDHD1, PJA2, OSTM1, RRN3, PTPRN2, IGFBP1, ETNPPL, TRAM1, ACVR1B, MCM8, CKS1B, VNN1,
UCHL5, E2F8, GSDME, MOSMO, RHOB, NUP160, SUV39H2, ERGIC2, SLC35D2, CDKAL1, YPEL5, LIN52, JCAD, HAUS1, LYAR, FLAD1, GMPR2, TMPO, GALNS, GEMIN5, HECW2, DHFR, H2AC6, PRKAR2A, GNB5,
TMEM79, GLIPR1, KIF15, MAD2L1, MARS2, PHF20L1, RFC4, TOP1MT, LOXL2, KRCC1, NID1, TGFB1, ARID5B, ASPH, SOCS1, NMRK1, INPP4A, MCAM, MYCBP, LGALS2, KRTAP1-5, SLC9D1, POLE2, RPS6, MMP7,
MATR3, VAMP3, ZCCHC10, LIN28B, GDA, UTP15, POLR1E, SMAD2, SLF1, KAT2B, CTSC, AURKA, PAX6, PDGFC, H3C10, NAA15, VPS33A, MED8, SEL1L3, TIPIN, SACK1D, LMNB1, PNKD, CLIP2, STING1,
IFI6, SLC43A1, GPD1, RIGI, AIG1, GTPBP4, FOXO3, RRM2, SLC66A3, KRT80, CAV2, CDCA8, PRMT3, RABGGTB, NABP1, PIP5K1B, LAIR2, ZMAT3, RIF1, SHCBP1, SLC6A14, SPTAN1, TNRC6A, TUBG1, PPIH,
AKR1D1, NCAPG, DBF4, RFC3, KIF23, LAMTOR3, ZNF224, SKP2, TYMS, ALDH3A1, TUBB2A, CYP4F3, C9orf152, VRK1, ZNF708, CREBRF, FAM171A1, IL6ST, TFDP1, ELOVL7, CSGALNACT2, MFSD6, NOL3, THEM4, BTF3L4,
A1CF, MRTO4, HMMR, TGFB1I1, CENPK, SH3BP5, CACNA2D4, NR2F1, WDR45, ANKRD17, PLAGL2, TAFA5, HIC2, RTN4IP1, S100A4, IQCB1, PHLDB3, DIO1, SMC2, SLC67A1, LRR1, SEMA3B, IFITM2, SLC25A24, HK1,
FANCD2, RFC5, PABIR2, SASS6, YIPF4, KBTBD8, HIPK3, ATP8B3, ATAD2, RETREG2, CD55, CSE1L, TLNRD1, DONSON, TRIB2, LRRC37A2, AZGP1, YWHAH, HERPUD2, ATRX, HELLS, TCAIM, RALGPS2, MKI67, AGO4,
NUP37, TTC7B, NAF1, MCM10, SLC2A3, HAUS6, SLC25A32, ATP6V0A2, RMI2, NUP50, BRIX1, CCDC9B, DTL, PROSER1, ALDH9A1, MCM3, MAPKAPK5, VEZF1, S100PBP, C1S, SCARB2, RPL35, SEZ6L2, SLC6A6, CTSD,
GIPC2, C18ORF21, ITGB5, CSGALNACT1, PRIMA1, BMERB1, SOX4, PLEKHH2, SLC7A11, DEPDC1B, LSM11, GALE, RFWD3, GEMIN7, PDGFA, PCYT1B, BTG1, TOPBP1, CD36, KRT20, SCGN, ERMP1, LSM6, RGS3, ATP6V1F,
SIAH1, TRMT1L, ATP9A, SYNGR3, GLCCI1, NFIB, CDK8, ZNF706, SLC5A6, ARID3A, MALAT1, MT2A, WASHC3, IL10RB, MXI1, EPB41L5, UBE2Q2, MSLN, TXLNG, PRIM1, TM4SF5, CYP3A7, CHPF, PIGL, ICAM2,
PSME4, EMP2, DPH3, KIFC2, NEGR1, HPCAL1, ZFP90, TACC3, CD99L2, RNF144A, TLCD3A, ZNF226, DTNA, IPO4, FEN1, CDCA7, TP53INP1, WNK4, PNO1, CREB3L2, MELK, NOLC1, TNFRSF11A, ORM2, FBXO25,
AGTR1, SMPD1, PCBP2, TTLL4, BIRC3, ZNF432, RASD1, SERP1, RBPMS, MRS2, BRCA2, SLF2, ZNF83, SMC1A, NUP205, PPP4C, NME6, JDP2, PCMTD1, KRT23, RHOQ, CMSS1, PRIM2, KIZ, HOMER3,
APOB, MAP1B, MEAK7, ZBTB4, DST, NEXN, KDSR, FBXO5, TCERG1, PTGR1, HNRNPC, RBP1, SH3BGRL, PGRMC1, PCTP, ARL4C, PUDP, IFI27, NDRG4, ZWILCH, HMGA2, MTTP, PNRC1, GLB1, AGO2,
CD7, IP6K2, ODAM, SLC20A1, NRBP2, NOP16, CTDSPL2, YPEL3, GRPEL1, RMI1, NEIL3, GRN, APOC3, SCN9A, NEK3, DIP2C, CPB2, KNTC1, UBASH3B, SEMA3G, PAQR5, CD59, OSGIN2, CDC25A, HSPB1,
BUB1, FIRRM, MUC13, IGFBP4, NDC1, PIGC, APP, MGAT4A, VAMP1, SPRYD7, LTBP3, STK40, TIMM8A, DIMT1, CREB5, XPO4, PTP4A1, LGALS3, GBP2, DSTYK, PAICS, BCCIP, H2BC21, GNB1, LRMDA,
ECE2, CYP3A5, ZDHHC2, KIF2C, MBL2, AK2, GNS, ORC6, LACC1, PKDCC, DDI2, MTF2, MYO5A, NHLRC3, PKNOX1, NRAS, CDT1, PAK1IP1, RECK, LBR, G2E3, UBE2H, PLAGL1, DPAGT1, TMSB4X,
IGF2BP1, NUF2, DKC1, STK17A, MASTL, PLK1, DZIP1, GINS3, CCDC88A, NKIRAS1, DDX18, ANXA3, CRYBG2, DUSP9, SLCO4C1, AUNIP, C19orf33, RRP15, TTYH2, SLC25A13, ARMCX3, TSC22D1, COL4A5, HS2ST1, SQSTM1,
RBM24, KLF5, TMEM187, MED6, SNAP23, TBC1D3F, TAF5L, CPT1A, BRCA1, SLC2A14, CLP1, PARPBP, DNAJB9, PBK, SUPT16H, SCPEP1, ALCAM, SNX5, TRAF5, DNAAF4, AMPD3, TEAD4, NOP14, TTC39B, RIMS3,
LRRC37A3, USP10, CARNMT1, PROCR, RBBP7, MCM2, CDC34, RIT1, MTFR1, BLVRB, ISG15, PLK4, SCAMP1, GART, PHF19, SLC39A14, DRAM1, TUSC2, EAF2, GMNN, IPO7, SCD, VPS54, TUBB2B, TRIP13,
SLC4A11, CENPU, CCNJ, GLCE, NASP, ORM1, UBE2T, SPRYD4, NIPSNAP3A, LARP6, LOX, RAMAC, RANBP1, FOSL2, HSD17B2, CDC6, CDK1, MACO1, EOGT, AADAC, LGALS7, MIXL1, TMEM97, ZNF267, SLC44A1,
TAF5, SLC35F5, DYNLT3, TPR, KLC1, NOL11, STIL, DMD, H2BC4, COL6A1, COIL, CCDC34, MARCHF8, SPC25, SLC30A10, SERPINE1, POLA1, GLS, MBNL3, SMC3, SKA1, GRPEL2, TGDS, FMO5, IGSF1,
ADCY7, ITGA2, GAS5, FZD6, MT1F, G3BP1, MND1, OBI1, ITIH3, SLC17A2, LEAP2, PIGA, MCM7, H1-2, PINK1, ITGB3BP, UGCG, SNAPC5, BNIP3L, TIMP2, ZNF200, PNN, XPO5, COL7A1, GCFC2,
CDKN2B, BORA, SLC16A6, RAD51AP1, DEPP1, POLR3K, AQP8, MARCKS, POLR3G, CDC45, LURAP1L, TRPV2, MVP, STEAP3, DSCC1, TBX3, STX3, ZC3HAV1L, SLC25A33, HAUS4, TRIM22, EXOSC8, TMEM106B, MAP3K8, ATP7B,
BAZ2B, SAR1B, TFRC, TPM2, ATMIN, MSH6, SSX2IP, IRF9, FASTKD4, TNFRSF14, CD109, HP, KLHL14, CNTNAP3, DNAJA2, ARL6IP6, EZH2, AQP11, BLOC1S5, FAS, CYGB, TRIM2, CDC20, ORC1, MUC15,
HIVEP2, TNFSF10, ZNF117, MCM5, DDX19A, FILIP1L, HBP1, CCNG2, SOAT2, BLVRA, PLEKHM1, MTURN, SIAE, RBM14, TAGLN, ADGRG1, DNASE2, ERCC1, MAPK6, ZNF514, DBN1, BAZ1A, DOK6, DEPDC1, METRNL,
SLC7A6, MT1M, MIS18A, L3MBTL1, CDCA3, N4BP2L1, RHPN2, AOX1, SYTL1, TK2, NUP98, WBP11, CENPN, MACROH2A1, UHMK1, TPX2, DDC, MICAL2, MBNL2, ARHGAP27, PLAU, CDCA2, GABARAPL1, ZNF689, CLIC3,
MICB, RC3H2, DPH5
